microRNA set: positive regulation of serine C-palmitoyltransferase activity (GO:1904222)
Species: Mus musculus
Database: miEAA, GO Annotations indirect mature

microRNAs (7):
- mmu-miR-15a-5p
- mmu-miR-17-5p
- mmu-miR-190a-5p
- mmu-miR-26a-5p
- mmu-miR-380-3p
- mmu-miR-743a-3p
- mmu-miR-743b-3p
